# DNA-templated transcription

Organism: Macaca mulatta
Source: Gene Ontology annotations
Aspect: biological process
Evidence codes: IEA electronic annotation

The synthesis of an RNA transcript from a DNA template.

Genes annotated directly: involved in, IEA (299):
A0A1D5QI20, A0A5F7ZXV8, A0A5F8AHF5, AR, ARID1A, ARID1B, ARID2, ARID3A, ARID3B, ARID3C, ARID4A, ARID4B, ARID5A, ARID5B, ATF1, BHLHE40, BHLHE41, BORCS8, CAMTA1, CAMTA2, CBFA2T2, CBFA2T3, CCNH, CDC5L, CEBPA,
CEBPB, CEBPD, CEBPE, CEBPG, COL4A2, CREB1, CREBBP, CREM, DIDO1, DMTF1, DNAJC2, DR1, E2F1, EDF1, EHF, ELF1, ELF2, ELF3, ELF4, ELF5, ELK1, ELK3, ELK4, EP300, ERF,
ERFL, ERG, ESR1, ESR2, ESRRA, ESRRB, ESRRG, ETS1, ETS2, ETV1, ETV2, ETV3, ETV3L, ETV4, ETV5, ETV6, ETV7, F7FBW6, FEV, FLI1, FUBP3, GABPA, GCM1, GCM2, GPBP1,
GPBP1L1, GTF2E1, GTF2E2, GTF2H1, GTF2H2, GTF2I, GTF2IRD1, HELT, HES1, HES2, HES4, HES5, HES6, HES7, HEY1, HEY2, HEYL, HINFP, HIRA, HIVEP1, HIVEP3, HNF4A, HNF4G, HOXA9, HOXB9,
HOXC9, HOXD3, HOXD9, INO80, IRF1, IRF2, IRF3, IRF4, IRF5, IRF6, IRF7, IRF8, IRF9, ITSN2, JARID2, KDM4A, KDM4B, KDM4C, KDM4D, KDM5A, KDM5B, KDM5C, KDM5D, KLF4, LIN9,
LOC114672301, LOC698860, LOC719262, MEF2A, MEF2C, MEF2D, MIDEAS, MIER1, MIER2, MIER3, MLF1, MORF4L1, MORF4L2, MSL3, MTA1, MTA2, MTA3, MTF1, MYB, MYBL1, MYBL2, MYSM1, NCOR1, NCOR2, NFIA,
NFIB, NFIC, NFIL3, NFIX, NFYA, NKX2-8, NR1D1, NR1D2, NR1H2, NR1H3, NR1H4, NR1I2, NR1I3, NR2C1, NR2C2, NR2E1, NR2E3, NR2F1, NR2F2, NR2F6, NR3C1, NR3C2, NR4A1, NR4A2, NR4A3,
NR5A1, NR5A2, NR6A1, NXPE3, PAX1, PAX2, PAX3, PAX4, PAX5, PAX6, PAX7, PAX8, PAX9, PGR, PHF3, POLR1A, POLR1B, POLR1C, POLR1D, POLR1E, POLR1F, POLR1H, POLR2A, POLR2B, POLR2C,
POLR2E, POLR2F, POLR2G, POLR2H, POLR2I, POLR2J, POLR2K, POLR2L, POLR3A, POLR3B, POLR3C, POLR3E, POLR3H, POLR3K, POLRMT, POU1F1, POU2AF1, POU2AF2, POU2AF3, POU2F1, POU2F2, POU2F3, POU3F1, POU3F2, POU3F3,
POU3F4, POU4F1, POU4F2, POU5F1, POU6F1, POU6F2, PPARA, PPARD, PROX1, PROX2, RARA, RARB, RARG, RBM15, RBM15B, RCOR1, RCOR2, RCOR3, RELA, RERE, RFX1, RFX2, RFX3, RFX4, RFX5,
RFX6, RFX7, RFX8, RORA, RORB, RORC, RUNX1, RUNX1T1, RUNX2, RUNX3, RXRA, RXRB, RXRG, SCAI, SGF29, SIM1, SIM2, SMAD1, SMAD4, SNAPC4, SPDEF, SPEN, SPI1, SPIB, SPIC,
SPOCD1, SRF, TADA2A, TAF4, TAF4B, TCEA1, TCEA2, TCEA3, TCEANC, TCEANC2, TERF1, TERF2, THAP1, THRA, THRB, TRERF1, TULP3, VDR, XAB2, ZBTB7A, ZFPM1, ZFPM2, ZNF541, ZZZ3

Further genes annotated to more specific terms (245):
A0A1D5Q9P6 A0A1D5RDF2 A0A5F7ZAL9 A0A5F7ZIA4 AFF1 AFF2 AFF3 AFF4 AICDA AK6 ANG ANXA2 APEX1 APOBEC2 ARMC5 ARRB2 ASF1A ASF1B ASH2L ASL ATAD2 ATAD2B ATF2 ATF4 BDP1
BRD2 BRD3 BRD7 BRF1 BRF2 BTBD18 C5AR1 CAVIN1 CCNK CCNT1 CCNT2 CDC73 CDK11 CDK12 CDK7 CDK9 CRCP CTCFL CTR9 DDX17 DDX21 DDX5 DPY30 DRAP1 EAF1
EAF2 EDN1 EGR1 ELL ELL2 ELL3 ELOA ELOB ELOC ELOF1 ENY2 EPOP ERCC2 ERCC3 EREG F6TR90 F6XRN0 F7HPQ7 F7HPQ9 FAM47E FOXE3 FOXO3 GLYR1 GTF2A1 GTF2A1L
GTF2A2 GTF2B GTF2F1 GTF2F2 GTF2H3 GTF2H4 GTF2H5 GTF3C1 GTF3C2 GTF3C3 GTF3C4 GTF3C5 GTF3C6 HEMK2 HIPK3 HLTF ICE1 ICE2 INTS1 INTS10 INTS11 INTS12 INTS13 INTS14 INTS15
INTS2 INTS3 INTS4 INTS5 INTS6 INTS7 INTS8 INTS9 IWS1 KAT7 KAT8 KMT2A LDB1 LEO1 LHX1 LOC106994494 LOC693756 LOC713490 MACROH2A1 MARS1 MAZ MED1 MED16 MED4 MED8
MEN1 MNAT1 MTERF1 MTERF2 MYOCD MYZAP NCBP1 NCBP2 NCOA1 NCOA6 NELFA NELFB NELFCD NELFE NOC2L OGG1 PADI2 PAF1 PCF11 PCID2 PHF2 POLR1G POLR2D POLR2M POLR3D
POLR3F POLR3G POLR3GL PPP1CA PPP1R10 PPP2R1A PRDM4 PRMT3 PRMT5 RAD54L2 RBBP5 RBX1 RPAP1 RPAP2 RPRD1A RPRD1B RRN3 RSF1 RTF1 SART3 SCAF8 SETD2 SETX SIRT7 SKIC8
SMARCA4 SMARCA5 SMARCB1 SMARCD1 SNAPC1 SNAPC2 SNAPC3 SNAPC5 SPHK2 SPIN1 SPTY2D1 SSRP1 SSU72 SUB1 SUPT16H SUPT3H SUPT4H1 SUPT5H SUPT6H TAF1 TAF10 TAF11 TAF12 TAF13 TAF1A
TAF1B TAF1C TAF1L TAF2 TAF3 TAF5 TAF6 TAF6L TAF7 TAF7L TAF8 TAF9 TAF9B TBP TBPL1 TBPL2 TCOF1 TEFM TET1 TET2 TFAM TFB1M TFB2M TFCP2 TFDP1
TOX4 TP53 TRMT112 TTF1 TTF2 TWNK UBTF USP15 USPL1 VPS72 WBP2 WDR5 WDR82 XRN2 ZBTB1 ZC3H8 ZIC3 ZMYND11 ZNF768 ZNHIT1

Identifier: GO:0006351
Synonyms: DNA-dependent transcription; transcription, DNA-dependent; transcription, DNA-templated
Parent terms: is a RNA biosynthetic process; part of gene expression
Child terms with annotated genes: promoter clearance during DNA-templated transcription (8); DNA-templated transcription initiation (159); DNA-templated transcription termination (29); DNA-templated transcription elongation (67); transcription by RNA polymerase I (20); transcription by RNA polymerase II (235); transcription by RNA polymerase III (31); mitochondrial transcription (9); mRNA transcription (40); snRNA transcription (15); rRNA transcription (14); tRNA transcription (4); miRNA transcription (1); piRNA transcription (1)
